# Cole-Carpenter syndrome

Organism: Rattus norvegicus
Source: Alliance of Genome Resources disease annotations
Evidence codes: IEA electronic annotation

An osteogenesis imperfecta characterized by craniosynostosis, communicating hydrocephalus, ocular proptosis, marked postnatal growth failure, and distinctive facial appearance.

Associated genes (2):
- P4hb (prolyl 4-hydroxylase subunit beta): implicated via orthology, IEA based on P4HB (Hsa)
- Sec24d (SEC24 homolog D, COPII component): implicated via orthology, IEA based on SEC24D (Hsa)

Identifier: DOID:0060438
Synonyms: bone fragility with craniosynostosis, ocular proptosis, hydrocephalus, and distinctive facial features
Parent terms: is a hydrocephalus; is a osteogenesis imperfecta; is a syndrome; is a craniosynostosis; is a Eye Abnormalities
